Relations of Homo sapiens SUV39H2 in MSigDB transcription factor motif sets, through Pathway Commons

SUV39H2 has its expression controlled by ATF1; ATF2; ATF3; CREB1; JUN; REPIN1; SMAD4; SP1; TCF12; TFAP4; TFDP1.